# TG(14:0/18:3(6Z,9Z,12Z)/15:0)

Organism: Homo sapiens
Source: Harmonizome dataset HMDB Metabolites of Enzymes
Set type: metabolite
Association: protein-metabolite associations by manual literature curation
Measurement: association by literature curation

Genes (34):
APOE CPT1A LIPC CEL PLB1 PNLIP LIPA LIPE DGAT2 MOGAT1 APOA5 APOA4 LIPF PNPLA4 MOGAT3 CPT2 CES1 CD36 MTTP SLC27A1 APOC3 P4HB PNLIPRP2 MGLL DGAT1
APOA1 LPL CPT1B PNLIPRP1 PNPLA3 LIPG APOB CETP MOGAT2

Link: http://www.hmdb.ca/metabolites/HMDB42542
